Organism: Homo sapiens
Source: Harmonizome dataset GO Biological Process Annotations 2023
Set type: biological process
Association: gene-biological process associations from curated gene annotations
Measurement: association by literature curation

Genes (18):
- ANK2 (ankyrin 2)
- CAV3 (caveolin 3)
- GPD1L (glycerol-3-phosphate dehydrogenase 1 like)
- KCNE1 (potassium voltage-gated channel subfamily E regulatory subunit 1)
- KCNE2 (potassium voltage-gated channel subfamily E regulatory subunit 2)
- KCNE3 (potassium voltage-gated channel subfamily E regulatory subunit 3)
- KCNE4 (potassium voltage-gated channel subfamily E regulatory subunit 4)
- KCNE5 (potassium voltage-gated channel subfamily E regulatory subunit 5)
- KCNH2 (potassium voltage-gated channel subfamily H member 2)
- KCNJ8 (potassium inwardly rectifying channel subfamily J member 8)
- KCNQ1 (potassium voltage-gated channel subfamily Q member 1)
- LOC102723475 (potassium voltage-gated channel subfamily E regulatory subunit 1B)
- NEDD4L (NEDD4 like E3 ubiquitin protein ligase)
- PKP2 (plakophilin 2)
- RYR2 (ryanodine receptor 2)
- SCN3B (sodium voltage-gated channel beta subunit 3)
- SCN5A (sodium voltage-gated channel alpha subunit 5)
- SNTA1 (syntrophin alpha 1)

Set: ventricular cardiac muscle cell action potential
An action potential that occurs in a ventricular cardiac muscle cell. (Gene Ontology, GO_0086005)
Link: http://amigo.geneontology.org/amigo/term/GO_0086005
